Organism: Rattus norvegicus
Source: Rat Genome Database disease ontology annotations
Evidence codes: ISO sequence orthology

Genes annotated directly (1):
- Nhp2 (NHP2 ribonucleoprotein): ISO from OMIM; ISO from ClinVar PMID:25741868

Disease: autosomal recessive dyskeratosis congenita 2
A dyskeratosis congenita that has material basis in an autosomal recessive mutation of the NOLA2 gene on chromosome 5q35.3.
Identifier: DOID:0070017
Synonyms: DKCB2; NHP2-RELATED CONDITION
Parent terms: is a Autosomal Recessive Dyskeratosis Congenita
